Organism: Schizosaccharomyces pombe
Source: PomBase single-locus phenotype annotations

Genes whose perturbation gives this phenotype (7):
- dhp1 (5'-3' exoribonuclease Dhp1): dhp1delta867-991 (partial_amino_acid_deletion, Not assayed or wild type, gel electrophoresis) PMID:20152800; dhp1delta867-991 (partial_amino_acid_deletion, Not assayed or wild type, gel electrophoresis) PMID:20609363; dhp1delta867-991 (partial_amino_acid_deletion, Not assayed or wild type, Chromatin immunoprecipitation experiment) PMID:20609363
- pac1 (double-strand-specific ribonuclease Pac1): pac1-ts (unknown, Not assayed or wild type, gel electrophoresis) PMID:20152800; pac1-ts (unknown, Not assayed or wild type, gel electrophoresis) PMID:20609363
- pht1 (histone H2A.Z-like protein Pht1): pht1delta (deletion, transcript expression level) PMID:24957674
- snu2 (ncRNA): snu2delta195-234 (partial_nucleotide_deletion, Not assayed or wild type, gel electrophoresis) PMID:20152800
- snu32 (ncRNA): snu32-+50 (nucleotide_mutation, Not assayed or wild type, gel electrophoresis) PMID:20609363; snu32-+41 (nucleotide_mutation, Not assayed or wild type, gel electrophoresis) PMID:20609363; snu32-+56 (nucleotide_mutation, Not assayed or wild type, gel electrophoresis) PMID:20609363; 1 more
- swd22 (Set1C-histone-H3K4 methyltransferase complex subunit Swd2): swd22delta (deletion, Other) PMID:24945319
- xap5 (splicing factor, xap-5-like protein): xap5delta (deletion, transcript expression level) PMID:24957674

Further genes annotated to more specific terms (5):
- reb1
- rpc11 (DNA-directed RNA polymerase III core subunit Rpc11)
- rpc2 (DNA-directed RNA polymerase III core subunit Rpc2)
- rpc37 (DNA-directed RNA polymerase III complex subunit Rpc37)
- sen1 (helicase Sen1)

Phenotype: abnormal transcription termination
A cell phenotype observed in the vegetative growth phase of the life cycle in which the termination of RNA transcription from a DNA template is abnormal.
Identifier: FYPO:0003556
Synonyms: abnormal DNA-templated transcription, termination; abnormal termination of transcription; abnormal transcription termination during vegetative growth
Parent terms: is a nucleic acid metabolism phenotype during vegetative growth; is a abnormal metabolic process during vegetative growth; is a abnormal RNA metabolic process
Child terms with annotated genes: abnormal termination of RNA polymerase I transcription (1); abnormal termination of RNA polymerase III transcription (4)
